Organism: Homo sapiens
Source: Gene Ontology annotations
Aspect: biological process
Evidence codes: IDA direct assay; IEA electronic annotation; IMP mutant phenotype; TAS traceable author statement

Genes annotated directly (13):
- SULT1C4 (sulfotransferase family 1C member 4): involved in, IDA PMID:23207770
- ACSS1 (acyl-CoA synthetase short chain family member 1): involved in, TAS
- ALDH3B2 (aldehyde dehydrogenase 3 family member B2): involved in, IEA
- SULT2A1 (sulfotransferase family 2A member 1): involved in, IDA PMID:23207770
- ALDH2 (aldehyde dehydrogenase 2 family member): involved in, IMP PMID:39075523; IEA
- ALDH1B1 (aldehyde dehydrogenase 1 family member B1): involved in, IEA
- SULT1A1 (sulfotransferase family 1A member 1): involved in, IDA PMID:23207770
- SULT1A3 (sulfotransferase family 1A member 3): involved in, IDA PMID:23207770
- ALDH3B1 (aldehyde dehydrogenase 3 family member B1): involved in, IEA
- ACSS2 (acyl-CoA synthetase short chain family member 2): involved in, TAS; IEA
- SULT1A2 (sulfotransferase family 1A member 2): involved in, IDA PMID:23207770
- SULT1E1 (sulfotransferase family 1E member 1): involved in, IDA PMID:23207770
- SULT1B1 (sulfotransferase family 1B member 1): involved in, IDA PMID:23207770

GO term: ethanol catabolic process
The chemical reactions and pathways resulting in the breakdown of ethanol, CH3-CH2-OH, a colorless, water-miscible, flammable liquid produced by alcoholic fermentation.
Identifier: GO:0006068
Synonyms: ethanol breakdown; ethanol catabolism; ethanol degradation
Parent terms: is a ethanol metabolic process; is a primary alcohol catabolic process
